Organism: Homo sapiens
Source: miEAA, GO Annotations indirect mature

microRNAs (980):
hsa-let-7a-5p, hsa-let-7b-5p, hsa-let-7c-5p, hsa-let-7d-5p, hsa-let-7e-5p, hsa-let-7f-5p, hsa-let-7g-5p, hsa-let-7i-5p, hsa-miR-1-3p, hsa-miR-100-5p, hsa-miR-101-3p, hsa-miR-103a-3p, hsa-miR-105-5p, hsa-miR-106a-5p, hsa-miR-106b-5p, hsa-miR-107, hsa-miR-10a-5p, hsa-miR-10b-5p, hsa-miR-1182, hsa-miR-1184, hsa-miR-1193, hsa-miR-1199-5p, hsa-miR-1203, hsa-miR-1206, hsa-miR-1207-5p,
hsa-miR-1224-3p, hsa-miR-1224-5p, hsa-miR-1225-3p, hsa-miR-1226-3p, hsa-miR-1226-5p, hsa-miR-1228-3p, hsa-miR-1228-5p, hsa-miR-122b-3p, hsa-miR-1233-3p, hsa-miR-1237-5p, hsa-miR-124-3p, hsa-miR-124-5p, hsa-miR-1247-3p, hsa-miR-1249-5p, hsa-miR-1251-5p, hsa-miR-1252-3p, hsa-miR-1252-5p, hsa-miR-1253, hsa-miR-1256, hsa-miR-125a-5p, hsa-miR-125b-5p, hsa-miR-126-5p, hsa-miR-1260a, hsa-miR-1260b, hsa-miR-1262,
hsa-miR-1267, hsa-miR-1271-3p, hsa-miR-1273h-3p, hsa-miR-1273h-5p, hsa-miR-1275, hsa-miR-1276, hsa-miR-1277-5p, hsa-miR-1279, hsa-miR-128-3p, hsa-miR-1284, hsa-miR-1285-3p, hsa-miR-1286, hsa-miR-1287-3p, hsa-miR-129-1-3p, hsa-miR-129-2-3p, hsa-miR-129-5p, hsa-miR-1290, hsa-miR-1292-3p, hsa-miR-1292-5p, hsa-miR-1296-5p, hsa-miR-1297, hsa-miR-1298-3p, hsa-miR-1303, hsa-miR-1304-3p, hsa-miR-1304-5p,
hsa-miR-1305, hsa-miR-1306-5p, hsa-miR-130a-3p, hsa-miR-130b-3p, hsa-miR-130b-5p, hsa-miR-132-3p, hsa-miR-1321, hsa-miR-1323, hsa-miR-1324, hsa-miR-133a-3p, hsa-miR-133a-5p, hsa-miR-133b, hsa-miR-1343-5p, hsa-miR-135b-3p, hsa-miR-136-3p, hsa-miR-137-3p, hsa-miR-138-1-3p, hsa-miR-138-2-3p, hsa-miR-138-5p, hsa-miR-139-3p, hsa-miR-140-3p, hsa-miR-140-5p, hsa-miR-141-3p, hsa-miR-141-5p, hsa-miR-142-3p,
hsa-miR-142-5p, hsa-miR-143-3p, hsa-miR-143-5p, hsa-miR-144-3p, hsa-miR-145-5p, hsa-miR-1468-3p, hsa-miR-146a-5p, hsa-miR-146b-5p, hsa-miR-1470, hsa-miR-148b-3p, hsa-miR-149-3p, hsa-miR-149-5p, hsa-miR-151a-5p, hsa-miR-151b, hsa-miR-152-3p, hsa-miR-152-5p, hsa-miR-153-5p, hsa-miR-155-5p, hsa-miR-15a-5p, hsa-miR-15b-5p, hsa-miR-16-1-3p, hsa-miR-16-2-3p, hsa-miR-16-5p, hsa-miR-17-5p, hsa-miR-181a-2-3p,
hsa-miR-181a-5p, hsa-miR-181b-5p, hsa-miR-181c-3p, hsa-miR-181c-5p, hsa-miR-181d-5p, hsa-miR-1827, hsa-miR-183-3p, hsa-miR-183-5p, hsa-miR-185-3p, hsa-miR-185-5p, hsa-miR-186-5p, hsa-miR-18a-3p, hsa-miR-18a-5p, hsa-miR-18b-5p, hsa-miR-1909-3p, hsa-miR-190a-3p, hsa-miR-191-3p, hsa-miR-191-5p, hsa-miR-1910-3p, hsa-miR-1913, hsa-miR-1914-3p, hsa-miR-192-5p, hsa-miR-193a-3p, hsa-miR-193b-3p, hsa-miR-193b-5p,
hsa-miR-195-3p, hsa-miR-195-5p, hsa-miR-196a-3p, hsa-miR-196b-5p, hsa-miR-197-3p, hsa-miR-1976, hsa-miR-199a-3p, hsa-miR-199a-5p, hsa-miR-199b-3p, hsa-miR-19a-3p, hsa-miR-19b-3p, hsa-miR-200a-3p, hsa-miR-200a-5p, hsa-miR-200b-3p, hsa-miR-200b-5p, hsa-miR-200c-3p, hsa-miR-202-3p, hsa-miR-203a-3p, hsa-miR-203a-5p, hsa-miR-203b-3p, hsa-miR-204-3p, hsa-miR-204-5p, hsa-miR-205-3p, hsa-miR-205-5p, hsa-miR-20a-5p,
hsa-miR-20b-5p, hsa-miR-21-3p, hsa-miR-21-5p, hsa-miR-210-3p, hsa-miR-211-5p, hsa-miR-212-3p, hsa-miR-214-3p, hsa-miR-214-5p, hsa-miR-215-5p, hsa-miR-216a-3p, hsa-miR-216a-5p, hsa-miR-216b-5p, hsa-miR-218-1-3p, hsa-miR-218-5p, hsa-miR-219b-3p, hsa-miR-22-3p, hsa-miR-221-3p, hsa-miR-221-5p, hsa-miR-222-3p, hsa-miR-222-5p, hsa-miR-223-3p, hsa-miR-223-5p, hsa-miR-224-3p, hsa-miR-224-5p, hsa-miR-2276-3p,
hsa-miR-2278, hsa-miR-2355-5p, hsa-miR-2392, hsa-miR-24-3p, hsa-miR-2467-3p, hsa-miR-25-3p, hsa-miR-25-5p, hsa-miR-2681-5p, hsa-miR-2682-3p, hsa-miR-2682-5p, hsa-miR-26a-5p, hsa-miR-26b-3p, hsa-miR-26b-5p, hsa-miR-27a-3p, hsa-miR-27b-3p, hsa-miR-2861, hsa-miR-2909, hsa-miR-296-3p, hsa-miR-299-3p, hsa-miR-299-5p, hsa-miR-29a-3p, hsa-miR-301a-3p, hsa-miR-301b-3p, hsa-miR-302a-5p, hsa-miR-302f,
hsa-miR-3065-3p, hsa-miR-3065-5p, hsa-miR-30a-3p, hsa-miR-30a-5p, hsa-miR-30b-3p, hsa-miR-30b-5p, hsa-miR-30c-1-3p, hsa-miR-30c-2-3p, hsa-miR-30c-5p, hsa-miR-30d-5p, hsa-miR-30e-5p, hsa-miR-31-3p, hsa-miR-31-5p, hsa-miR-3116, hsa-miR-3122, hsa-miR-3123, hsa-miR-3127-3p, hsa-miR-3127-5p, hsa-miR-3128, hsa-miR-3129-3p, hsa-miR-3129-5p, hsa-miR-3134, hsa-miR-3135a, hsa-miR-3140-5p, hsa-miR-3148,
hsa-miR-3150a-3p, hsa-miR-3150b-3p, hsa-miR-3151-5p, hsa-miR-3152-3p, hsa-miR-3152-5p, hsa-miR-3153, hsa-miR-3158-5p, hsa-miR-3160-3p, hsa-miR-3161, hsa-miR-3163, hsa-miR-3166, hsa-miR-3167, hsa-miR-3170, hsa-miR-3173-3p, hsa-miR-3174, hsa-miR-3175, hsa-miR-3182, hsa-miR-3184-5p, hsa-miR-3187-3p, hsa-miR-3187-5p, hsa-miR-3189-5p, hsa-miR-3190-5p, hsa-miR-3191-5p, hsa-miR-3192-5p, hsa-miR-3194-5p,
hsa-miR-32-3p, hsa-miR-32-5p, hsa-miR-320e, hsa-miR-323b-5p, hsa-miR-324-3p, hsa-miR-324-5p, hsa-miR-326, hsa-miR-328-3p, hsa-miR-329-3p, hsa-miR-330-5p, hsa-miR-331-3p, hsa-miR-335-5p, hsa-miR-338-3p, hsa-miR-338-5p, hsa-miR-339-5p, hsa-miR-33a-3p, hsa-miR-33a-5p, hsa-miR-340-5p, hsa-miR-342-3p, hsa-miR-342-5p, hsa-miR-34a-5p, hsa-miR-34b-3p, hsa-miR-34b-5p, hsa-miR-34c-3p, hsa-miR-34c-5p,
hsa-miR-3529-3p, hsa-miR-3529-5p, hsa-miR-3606-5p, hsa-miR-3609, hsa-miR-361-5p, hsa-miR-3612, hsa-miR-3613-3p, hsa-miR-3614-5p, hsa-miR-3616-5p, hsa-miR-3617-3p, hsa-miR-3618, hsa-miR-362-3p, hsa-miR-3621, hsa-miR-3622a-3p, hsa-miR-3622b-3p, hsa-miR-3622b-5p, hsa-miR-363-3p, hsa-miR-3646, hsa-miR-3658, hsa-miR-3659, hsa-miR-3662, hsa-miR-3663-5p, hsa-miR-3666, hsa-miR-3667-3p, hsa-miR-367-3p,
hsa-miR-3671, hsa-miR-3674, hsa-miR-3678-3p, hsa-miR-3679-3p, hsa-miR-3680-3p, hsa-miR-3681-3p, hsa-miR-3682-5p, hsa-miR-3686, hsa-miR-3689a-3p, hsa-miR-3689b-3p, hsa-miR-3689c, hsa-miR-3689d, hsa-miR-369-3p, hsa-miR-3691-3p, hsa-miR-3714, hsa-miR-371a-5p, hsa-miR-371b-5p, hsa-miR-372-5p, hsa-miR-373-5p, hsa-miR-374a-5p, hsa-miR-374b-5p, hsa-miR-375-3p, hsa-miR-376a-3p, hsa-miR-376a-5p, hsa-miR-376b-3p,
hsa-miR-377-5p, hsa-miR-378a-3p, hsa-miR-378a-5p, hsa-miR-379-5p, hsa-miR-383-3p, hsa-miR-3909, hsa-miR-3910, hsa-miR-3912-5p, hsa-miR-3913-5p, hsa-miR-3919, hsa-miR-3924, hsa-miR-3925-3p, hsa-miR-3926, hsa-miR-3927-3p, hsa-miR-3929, hsa-miR-3935, hsa-miR-3941, hsa-miR-3942-3p, hsa-miR-3943, hsa-miR-3944-5p, hsa-miR-409-3p, hsa-miR-410-5p, hsa-miR-421, hsa-miR-423-3p, hsa-miR-423-5p,
hsa-miR-424-5p, hsa-miR-425-3p, hsa-miR-425-5p, hsa-miR-4252, hsa-miR-4254, hsa-miR-4255, hsa-miR-4257, hsa-miR-4259, hsa-miR-4261, hsa-miR-4262, hsa-miR-4270, hsa-miR-4272, hsa-miR-4276, hsa-miR-4278, hsa-miR-4279, hsa-miR-4284, hsa-miR-4286, hsa-miR-429, hsa-miR-4291, hsa-miR-4293, hsa-miR-4295, hsa-miR-4299, hsa-miR-4303, hsa-miR-4306, hsa-miR-4307,
hsa-miR-4310, hsa-miR-4314, hsa-miR-4315, hsa-miR-432-3p, hsa-miR-432-5p, hsa-miR-4323, hsa-miR-4325, hsa-miR-4418, hsa-miR-4421, hsa-miR-4422, hsa-miR-4423-3p, hsa-miR-4424, hsa-miR-4428, hsa-miR-4433a-3p, hsa-miR-4434, hsa-miR-4435, hsa-miR-4436b-3p, hsa-miR-4438, hsa-miR-4441, hsa-miR-4443, hsa-miR-4446-3p, hsa-miR-4447, hsa-miR-4451, hsa-miR-4452, hsa-miR-4454,
hsa-miR-4458, hsa-miR-4465, hsa-miR-4468, hsa-miR-4469, hsa-miR-4470, hsa-miR-4472, hsa-miR-4475, hsa-miR-4476, hsa-miR-4477a, hsa-miR-4478, hsa-miR-4486, hsa-miR-4488, hsa-miR-4492, hsa-miR-4496, hsa-miR-4498, hsa-miR-449a, hsa-miR-449b-5p, hsa-miR-449c-5p, hsa-miR-4500, hsa-miR-4505, hsa-miR-450a-1-3p, hsa-miR-450b-5p, hsa-miR-4510, hsa-miR-4516, hsa-miR-4519,
hsa-miR-451b, hsa-miR-4524a-3p, hsa-miR-4524a-5p, hsa-miR-4524b-3p, hsa-miR-4524b-5p, hsa-miR-4528, hsa-miR-4531, hsa-miR-454-3p, hsa-miR-455-3p, hsa-miR-455-5p, hsa-miR-4632-5p, hsa-miR-4643, hsa-miR-4644, hsa-miR-4645-5p, hsa-miR-4646-5p, hsa-miR-4649-3p, hsa-miR-4650-3p, hsa-miR-4650-5p, hsa-miR-4656, hsa-miR-4658, hsa-miR-4659a-3p, hsa-miR-4659a-5p, hsa-miR-4659b-3p, hsa-miR-4659b-5p, hsa-miR-466,
hsa-miR-4661-3p, hsa-miR-4662a-5p, hsa-miR-4665-5p, hsa-miR-4667-3p, hsa-miR-4667-5p, hsa-miR-4668-3p, hsa-miR-4668-5p, hsa-miR-4669, hsa-miR-4670-3p, hsa-miR-4673, hsa-miR-4682, hsa-miR-4684-5p, hsa-miR-4687-5p, hsa-miR-4688, hsa-miR-4689, hsa-miR-4691-3p, hsa-miR-4693-3p, hsa-miR-4695-5p, hsa-miR-4697-3p, hsa-miR-4697-5p, hsa-miR-4698, hsa-miR-4699-3p, hsa-miR-4700-5p, hsa-miR-4701-3p, hsa-miR-4701-5p,
hsa-miR-4704-5p, hsa-miR-4706, hsa-miR-4709-5p, hsa-miR-4710, hsa-miR-4711-3p, hsa-miR-4714-3p, hsa-miR-4714-5p, hsa-miR-4716-3p, hsa-miR-4716-5p, hsa-miR-4720-5p, hsa-miR-4721, hsa-miR-4722-3p, hsa-miR-4722-5p, hsa-miR-4725-5p, hsa-miR-4728-3p, hsa-miR-4728-5p, hsa-miR-4729, hsa-miR-4731-5p, hsa-miR-4736, hsa-miR-4739, hsa-miR-4749-5p, hsa-miR-4751, hsa-miR-4755-3p, hsa-miR-4755-5p, hsa-miR-4756-3p,
hsa-miR-4756-5p, hsa-miR-4758-3p, hsa-miR-4760-5p, hsa-miR-4763-3p, hsa-miR-4768-3p, hsa-miR-4771, hsa-miR-4772-3p, hsa-miR-4774-3p, hsa-miR-4775, hsa-miR-4776-3p, hsa-miR-4778-3p, hsa-miR-4779, hsa-miR-4781-3p, hsa-miR-4781-5p, hsa-miR-4784, hsa-miR-4789-3p, hsa-miR-4789-5p, hsa-miR-4790-5p, hsa-miR-4793-3p, hsa-miR-4795-3p, hsa-miR-4795-5p, hsa-miR-4796-3p, hsa-miR-4797-3p, hsa-miR-4799-3p, hsa-miR-4802-3p,
hsa-miR-483-3p, hsa-miR-483-5p, hsa-miR-484, hsa-miR-485-5p, hsa-miR-486-3p, hsa-miR-488-3p, hsa-miR-489-3p, hsa-miR-491-5p, hsa-miR-493-3p, hsa-miR-493-5p, hsa-miR-494-3p, hsa-miR-494-5p, hsa-miR-495-3p, hsa-miR-496, hsa-miR-497-5p, hsa-miR-499a-3p, hsa-miR-499b-3p, hsa-miR-5001-5p, hsa-miR-5003-3p, hsa-miR-5004-5p, hsa-miR-5006-3p, hsa-miR-500a-3p, hsa-miR-500b-3p, hsa-miR-5011-3p, hsa-miR-5011-5p,
hsa-miR-503-5p, hsa-miR-505-3p, hsa-miR-505-5p, hsa-miR-506-3p, hsa-miR-506-5p, hsa-miR-507, hsa-miR-508-5p, hsa-miR-509-3-5p, hsa-miR-509-5p, hsa-miR-5094, hsa-miR-511-3p, hsa-miR-511-5p, hsa-miR-515-5p, hsa-miR-5186, hsa-miR-5189-5p, hsa-miR-518c-5p, hsa-miR-5190, hsa-miR-5193, hsa-miR-5194, hsa-miR-5196-3p, hsa-miR-519a-3p, hsa-miR-519b-3p, hsa-miR-519c-3p, hsa-miR-519d-3p, hsa-miR-519e-5p,
hsa-miR-520a-5p, hsa-miR-520d-5p, hsa-miR-524-5p, hsa-miR-525-5p, hsa-miR-526b-3p, hsa-miR-526b-5p, hsa-miR-532-3p, hsa-miR-539-5p, hsa-miR-541-3p, hsa-miR-542-3p, hsa-miR-544a, hsa-miR-544b, hsa-miR-545-3p, hsa-miR-545-5p, hsa-miR-548a-3p, hsa-miR-548a-5p, hsa-miR-548ab, hsa-miR-548ac, hsa-miR-548ad-5p, hsa-miR-548ae-3p, hsa-miR-548ae-5p, hsa-miR-548ah-3p, hsa-miR-548ah-5p, hsa-miR-548aj-3p, hsa-miR-548aj-5p,
hsa-miR-548ak, hsa-miR-548am-3p, hsa-miR-548am-5p, hsa-miR-548ap-5p, hsa-miR-548aq-3p, hsa-miR-548aq-5p, hsa-miR-548ar-3p, hsa-miR-548ar-5p, hsa-miR-548as-5p, hsa-miR-548au-3p, hsa-miR-548au-5p, hsa-miR-548av-5p, hsa-miR-548aw, hsa-miR-548ay-5p, hsa-miR-548az-3p, hsa-miR-548az-5p, hsa-miR-548b-5p, hsa-miR-548bb-3p, hsa-miR-548bb-5p, hsa-miR-548c-3p, hsa-miR-548c-5p, hsa-miR-548d-3p, hsa-miR-548d-5p, hsa-miR-548e-3p, hsa-miR-548e-5p,
hsa-miR-548f-3p, hsa-miR-548f-5p, hsa-miR-548g-5p, hsa-miR-548h-3p, hsa-miR-548h-5p, hsa-miR-548i, hsa-miR-548j-3p, hsa-miR-548j-5p, hsa-miR-548k, hsa-miR-548l, hsa-miR-548m, hsa-miR-548n, hsa-miR-548o-3p, hsa-miR-548o-5p, hsa-miR-548p, hsa-miR-548s, hsa-miR-548t-5p, hsa-miR-548w, hsa-miR-548x-3p, hsa-miR-548x-5p, hsa-miR-548y, hsa-miR-548z, hsa-miR-550a-3-5p, hsa-miR-550a-5p, hsa-miR-550b-2-5p,
hsa-miR-555, hsa-miR-557, hsa-miR-5571-5p, hsa-miR-5580-3p, hsa-miR-5582-3p, hsa-miR-5582-5p, hsa-miR-5583-5p, hsa-miR-5584-5p, hsa-miR-5586-3p, hsa-miR-5587-5p, hsa-miR-5588-3p, hsa-miR-5588-5p, hsa-miR-5589-3p, hsa-miR-5589-5p, hsa-miR-559, hsa-miR-5590-3p, hsa-miR-5590-5p, hsa-miR-561-3p, hsa-miR-562, hsa-miR-5680, hsa-miR-5681a, hsa-miR-5684, hsa-miR-5688, hsa-miR-5692b, hsa-miR-5692c,
hsa-miR-5695, hsa-miR-5696, hsa-miR-5697, hsa-miR-5699-3p, hsa-miR-5699-5p, hsa-miR-570-3p, hsa-miR-5703, hsa-miR-571, hsa-miR-573, hsa-miR-574-5p, hsa-miR-576-3p, hsa-miR-577, hsa-miR-5787, hsa-miR-579-3p, hsa-miR-580-5p, hsa-miR-582-5p, hsa-miR-588, hsa-miR-590-3p, hsa-miR-591, hsa-miR-593-3p, hsa-miR-595, hsa-miR-596, hsa-miR-600, hsa-miR-602, hsa-miR-603,
hsa-miR-607, hsa-miR-6072, hsa-miR-6073, hsa-miR-6074, hsa-miR-6077, hsa-miR-6082, hsa-miR-6083, hsa-miR-6085, hsa-miR-6086, hsa-miR-612, hsa-miR-6127, hsa-miR-6129, hsa-miR-6130, hsa-miR-6131, hsa-miR-6133, hsa-miR-6134, hsa-miR-615-3p, hsa-miR-616-5p, hsa-miR-618, hsa-miR-619-5p, hsa-miR-623, hsa-miR-624-3p, hsa-miR-627-3p, hsa-miR-627-5p, hsa-miR-637,
hsa-miR-646, hsa-miR-649, hsa-miR-6499-3p, hsa-miR-650, hsa-miR-6500-3p, hsa-miR-6501-3p, hsa-miR-6502-3p, hsa-miR-6504-3p, hsa-miR-6506-5p, hsa-miR-6507-3p, hsa-miR-6509-3p, hsa-miR-6511a-5p, hsa-miR-6512-3p, hsa-miR-6513-3p, hsa-miR-6513-5p, hsa-miR-6514-3p, hsa-miR-6516-3p, hsa-miR-6516-5p, hsa-miR-652-3p, hsa-miR-654-5p, hsa-miR-655-5p, hsa-miR-658, hsa-miR-660-3p, hsa-miR-661, hsa-miR-664a-3p,
hsa-miR-664b-3p, hsa-miR-665, hsa-miR-6720-5p, hsa-miR-6721-5p, hsa-miR-6722-3p, hsa-miR-6727-3p, hsa-miR-6730-5p, hsa-miR-6731-5p, hsa-miR-6732-3p, hsa-miR-6732-5p, hsa-miR-6733-3p, hsa-miR-6733-5p, hsa-miR-6734-3p, hsa-miR-6734-5p, hsa-miR-6735-3p, hsa-miR-6735-5p, hsa-miR-6736-5p, hsa-miR-6738-5p, hsa-miR-6739-5p, hsa-miR-6740-3p, hsa-miR-6740-5p, hsa-miR-6742-5p, hsa-miR-6743-5p, hsa-miR-6747-3p, hsa-miR-6747-5p,
hsa-miR-6748-3p, hsa-miR-6748-5p, hsa-miR-6749-3p, hsa-miR-6750-5p, hsa-miR-6751-3p, hsa-miR-6751-5p, hsa-miR-6752-5p, hsa-miR-6754-5p, hsa-miR-6755-5p, hsa-miR-6756-3p, hsa-miR-6760-3p, hsa-miR-6761-5p, hsa-miR-6763-5p, hsa-miR-6764-3p, hsa-miR-6765-3p, hsa-miR-6767-3p, hsa-miR-6768-5p, hsa-miR-6769a-3p, hsa-miR-6777-5p, hsa-miR-6778-3p, hsa-miR-6779-3p, hsa-miR-6779-5p, hsa-miR-6780a-3p, hsa-miR-6780a-5p, hsa-miR-6781-3p,
hsa-miR-6783-5p, hsa-miR-6785-5p, hsa-miR-6788-3p, hsa-miR-6788-5p, hsa-miR-6789-5p, hsa-miR-6790-3p, hsa-miR-6790-5p, hsa-miR-6793-3p, hsa-miR-6794-5p, hsa-miR-6796-5p, hsa-miR-6797-5p, hsa-miR-6798-5p, hsa-miR-6799-5p, hsa-miR-6800-5p, hsa-miR-6801-3p, hsa-miR-6803-5p, hsa-miR-6804-5p, hsa-miR-6805-5p, hsa-miR-6806-5p, hsa-miR-6807-5p, hsa-miR-6808-5p, hsa-miR-6810-3p, hsa-miR-6811-3p, hsa-miR-6813-5p, hsa-miR-6815-5p,
hsa-miR-6817-3p, hsa-miR-6818-3p, hsa-miR-6819-3p, hsa-miR-6821-3p, hsa-miR-6822-5p, hsa-miR-6823-5p, hsa-miR-6824-3p, hsa-miR-6824-5p, hsa-miR-6825-5p, hsa-miR-6829-5p, hsa-miR-6830-3p, hsa-miR-6831-5p, hsa-miR-6832-3p, hsa-miR-6834-5p, hsa-miR-6835-3p, hsa-miR-6837-3p, hsa-miR-6838-5p, hsa-miR-6842-5p, hsa-miR-6843-3p, hsa-miR-6846-5p, hsa-miR-6847-3p, hsa-miR-6847-5p, hsa-miR-6848-3p, hsa-miR-6848-5p, hsa-miR-6849-3p,
hsa-miR-6851-5p, hsa-miR-6852-3p, hsa-miR-6853-3p, hsa-miR-6853-5p, hsa-miR-6855-5p, hsa-miR-6858-3p, hsa-miR-6858-5p, hsa-miR-6860, hsa-miR-6865-5p, hsa-miR-6867-5p, hsa-miR-6868-5p, hsa-miR-6873-3p, hsa-miR-6875-3p, hsa-miR-6876-5p, hsa-miR-6877-3p, hsa-miR-6879-5p, hsa-miR-6880-5p, hsa-miR-6881-3p, hsa-miR-6882-5p, hsa-miR-6883-5p, hsa-miR-6884-3p, hsa-miR-6884-5p, hsa-miR-6885-3p, hsa-miR-6886-3p, hsa-miR-6889-5p,
hsa-miR-6890-3p, hsa-miR-6891-3p, hsa-miR-6891-5p, hsa-miR-6893-5p, hsa-miR-6894-5p, hsa-miR-6895-3p, hsa-miR-7-1-3p, hsa-miR-7-2-3p, hsa-miR-7-5p, hsa-miR-708-3p, hsa-miR-7106-5p, hsa-miR-7109-3p, hsa-miR-7109-5p, hsa-miR-7110-3p, hsa-miR-7110-5p, hsa-miR-7111-3p, hsa-miR-7150, hsa-miR-7152-5p, hsa-miR-7153-3p, hsa-miR-7154-3p, hsa-miR-7155-5p, hsa-miR-7156-3p, hsa-miR-7157-5p, hsa-miR-7158-3p, hsa-miR-7159-5p,
hsa-miR-7160-5p, hsa-miR-7162-3p, hsa-miR-744-5p, hsa-miR-758-5p, hsa-miR-759, hsa-miR-762, hsa-miR-765, hsa-miR-766-3p, hsa-miR-766-5p, hsa-miR-767-5p, hsa-miR-7703, hsa-miR-7843-5p, hsa-miR-7844-5p, hsa-miR-7845-5p, hsa-miR-7847-3p, hsa-miR-7850-5p, hsa-miR-7853-5p, hsa-miR-7854-3p, hsa-miR-7855-5p, hsa-miR-7977, hsa-miR-8054, hsa-miR-8061, hsa-miR-8062, hsa-miR-8064, hsa-miR-8065,
hsa-miR-8073, hsa-miR-8081, hsa-miR-8084, hsa-miR-8085, hsa-miR-8089, hsa-miR-8485, hsa-miR-873-5p, hsa-miR-876-5p, hsa-miR-877-3p, hsa-miR-887-5p, hsa-miR-888-5p, hsa-miR-890, hsa-miR-892c-5p, hsa-miR-9-3p, hsa-miR-9-5p, hsa-miR-922, hsa-miR-92a-3p, hsa-miR-92b-3p, hsa-miR-93-5p, hsa-miR-935, hsa-miR-936, hsa-miR-937-5p, hsa-miR-939-3p, hsa-miR-939-5p, hsa-miR-940,
hsa-miR-942-5p, hsa-miR-95-5p, hsa-miR-96-3p, hsa-miR-96-5p, hsa-miR-98-5p

microRNA set: negative regulation of cell death (GO:0060548)
